phosphorus metabolic process
Xenopus tropicalis, Gene Ontology annotations

The chemical reactions and pathways involving the nonmetallic element phosphorus or compounds that contain phosphorus.

Identifier: GO:0006793
Synonyms: phosphorus metabolism
Parent terms: is a metabolic process
Child terms with annotated genes: nucleoside triphosphate metabolic process (75); deoxyribonucleoside diphosphate biosynthetic process (2); organophosphate metabolic process (588)
Aspect: biological process
Further genes annotated only to more specific terms: 589
Evidence codes: IEA electronic annotation

Genes annotated directly (1):
- inpp4a (inositol polyphosphate-4-phosphatase type I A): acts upstream of or within, IEA
